Autosomal recessive multiple pterygium syndrome
Homo sapiens, Orphanet rare diseases and associated genes

A rare genetic multiple congenital anomalies/dysmorphic syndrome characterized by congenital pterygia (webbing) mainly affecting the neck and large joints, arthrogryposis multiplex, short stature, and craniofacial dysmorphism (including ptosis, downslanting palpebral fissures, high-arched palate, and retrognathia). Additional manifestations are decreased movements, facial weakness, respiratory distress, vertebral anomalies, scoliosis, anomalies of the fingers, and cryptorchidism, among others. The disease is a non-lethal variant of multiple pterygium syndrome.

Identifier: ORPHA:2990
Parent terms: is a Multiple congenital anomalies/dysmorphic syndrome without intellectual disability; is a Multiple pterygium syndrome; is a Genetic multiple congenital anomalies/dysmorphic syndrome without intellectual disability

Associated genes (2):
- MYH3 (myosin heavy chain 3): disease-causing germline mutation(s), PMID:29805041
- CHRNG (cholinergic receptor nicotinic gamma subunit): disease-causing germline mutation(s), PMID:22167768
